Organism: Homo sapiens
Source: Rat Genome Database Pathway Ontology annotations
Evidence codes: IEA electronic annotation

Genes annotated directly: IEA from KEGG (15):
B3GALT4 B4GALNT1 GLB1 HEXA HEXB SLC33A1 ST3GAL1 ST3GAL2 ST3GAL5 ST6GALNAC3 ST6GALNAC4 ST6GALNAC5 ST6GALNAC6 ST8SIA1 ST8SIA5

Pathway: ganglioside metabolic pathway
Those metabolic reactions involved in the synthesis, utilization and/or degradation of gangliosides - any of a group of glycosphingolipids in which the polar head group on ceramide is a sialic acid. Their names include letters and numbers where the letters M, D and T indicate the number of sialic acid residues in the molecule - one, two or three, respectively.
Identifier: PW:0000164
Parent terms: is a glycosphingolipid metabolic pathway
